GO term: GTP biosynthetic process
Species: Gallus gallus
Database: Gene Ontology annotations
Description: The chemical reactions and pathways resulting in the formation of GTP, guanosine triphosphate.
Identifier: GO:0006183
Synonyms: GTP anabolism; GTP biosynthesis; GTP formation; GTP synthesis
Parent terms: is a nucleoside triphosphate biosynthetic process; is a purine ribonucleotide biosynthetic process; is a purine ribonucleoside triphosphate biosynthetic process; is a GTP metabolic process
Aspect: biological process
Evidence codes: IBA biological aspect of ancestor; IEA electronic annotation

Genes annotated directly (1):
- IMPDH2 (inosine monophosphate dehydrogenase 2): involved in, IBA; IEA

Genes annotated directly: involved in, IEA (7):
NME3, NME8, NME2, NME6, NME1, NME5, NME7
